# Neuro-Behcet disease

Organism: Homo sapiens
Source: DisGeNET, all sources
Class: Disease or Syndrome

Score below 0.1, mostly text-mined (15):
TSPO, CHRM3, GATA3, IL4, IL6, IL10, MBL2, MEFV, MOG, TNF, TNFSF13B, CPLX1, TNFRSF13C, MIR185, DEFA1B

UMLS: C0858762
